TG(16:1(9Z)/20:3n6/20:3(5Z,8Z,11Z))
Homo sapiens, Harmonizome dataset HMDB Metabolites of Enzymes

Link: http://www.hmdb.ca/metabolites/HMDB48813
Set type: metabolite
Association: protein-metabolite associations by manual literature curation
Measurement: association by literature curation

Genes (34):
- APOA1 (apolipoprotein A1)
- APOA4 (apolipoprotein A4)
- APOA5 (apolipoprotein A5)
- APOB (apolipoprotein B)
- APOC3 (apolipoprotein C3)
- APOE (apolipoprotein E)
- CD36 (CD36 molecule (CD36 blood group))
- CEL (carboxyl ester lipase)
- CES1 (carboxylesterase 1)
- CETP (cholesteryl ester transfer protein)
- CPT1A (carnitine palmitoyltransferase 1A)
- CPT1B (carnitine palmitoyltransferase 1B)
- CPT2 (carnitine palmitoyltransferase 2)
- DGAT1 (diacylglycerol O-acyltransferase 1)
- DGAT2 (diacylglycerol O-acyltransferase 2)
- LIPA (lipase A, lysosomal acid type)
- LIPC (lipase C, hepatic type)
- LIPE (lipase E, hormone sensitive type)
- LIPF (lipase F, gastric type)
- LIPG (lipase G, endothelial type)
- LPL (lipoprotein lipase)
- MGLL (monoglyceride lipase)
- MOGAT1 (monoacylglycerol O-acyltransferase 1)
- MOGAT2 (monoacylglycerol O-acyltransferase 2)
- MOGAT3 (monoacylglycerol O-acyltransferase 3)
- MTTP (microsomal triglyceride transfer protein)
- P4HB (prolyl 4-hydroxylase subunit beta)
- PLB1 (phospholipase B1)
- PNLIP (pancreatic lipase)
- PNLIPRP1 (pancreatic lipase related protein 1)
- PNLIPRP2 (pancreatic lipase related protein 2 (gene/pseudogene))
- PNPLA3 (patatin like domain 3, 1-acylglycerol-3-phosphate O-acyltransferase)
- PNPLA4 (patatin like domain 4, phospholipase and triacylglycerol lipase)
- SLC27A1 (solute carrier family 27 member 1)
